Organism: Rattus norvegicus
Source: miEAA, GO Annotations indirect mature

microRNAs (4):
- rno-miR-652-3p
- rno-miR-34a-5p
- rno-miR-34a-3p
- rno-miR-200a-3p

microRNA set: pulmonary valve morphogenesis (GO:0003184)
